# Neurogenesis (GO:0022008)

Organism: Homo sapiens
Source: Enrichr library GO Biological Process 2026
Set type: genes annotated to a Gene Ontology biological process
Resource: http://www.geneontology.org/

Genes (72):
- ASCL1 (achaete-scute family bHLH transcription factor 1)
- BTBD1 (BTB domain containing 1)
- BTBD2 (BTB domain containing 2)
- BTBD3 (BTB domain containing 3)
- BTBD6 (BTB domain containing 6)
- CDK5RAP2 (CDK5 regulatory subunit associated protein 2)
- CDK6 (cyclin dependent kinase 6)
- CHAC1 (ChaC glutathione specific gamma-glutamylcyclotransferase 1)
- CIT (citron rho-interacting serine/threonine kinase)
- CLN5 (CLN5 lysosomal BMP synthase)
- CXCR4 (C-X-C motif chemokine receptor 4)
- DAGLA (diacylglycerol lipase alpha)
- DAGLB (diacylglycerol lipase beta)
- DCHS1 (dachsous cadherin-related 1)
- EPHB1 (EPH receptor B1)
- ERCC6 (ERCC excision repair 6, chromatin remodeling factor)
- FAT4 (FAT atypical cadherin 4)
- FGF1 (fibroblast growth factor 1)
- FGF10 (fibroblast growth factor 10)
- FGF11 (fibroblast growth factor 11)
- FGF12 (fibroblast growth factor 12)
- FGF13 (fibroblast growth factor 13)
- FGF14 (fibroblast growth factor 14)
- FGF16 (fibroblast growth factor 16)
- FGF17 (fibroblast growth factor 17)
- FGF18 (fibroblast growth factor 18)
- FGF19 (fibroblast growth factor 19)
- FGF2 (fibroblast growth factor 2)
- FGF20 (fibroblast growth factor 20)
- FGF21 (fibroblast growth factor 21)
- FGF22 (fibroblast growth factor 22)
- FGF23 (fibroblast growth factor 23)
- FGF3 (fibroblast growth factor 3)
- FGF4 (fibroblast growth factor 4)
- FGF5 (fibroblast growth factor 5)
- FGF6 (fibroblast growth factor 6)
- FGF7 (fibroblast growth factor 7)
- FGF8 (fibroblast growth factor 8)
- FGF9 (fibroblast growth factor 9)
- FTSJ1 (FtsJ RNA 2'-O-methyltransferase 1)
- GCM1 (GCM transcription factor 1)
- GCM2 (GCM transcription factor 2)
- HAP1 (huntingtin associated protein 1)
- HTT (huntingtin)
- KAT8 (lysine acetyltransferase 8)
- LPAR1 (lysophosphatidic acid receptor 1)
- LRP4 (LDL receptor related protein 4)
- MAPT (microtubule associated protein tau)
- MESP1 (mesoderm posterior bHLH transcription factor 1)
- METTL14 (methyltransferase 14, N6-adenosine-methyltransferase non-catalytic subunit)
- METTL3 (methyltransferase 3, N6-adenosine-methyltransferase complex catalytic subunit)
- NDUFS2 (NADH:ubiquinone oxidoreductase core subunit S2)
- NEUROD1 (neuronal differentiation 1)
- NR5A2 (nuclear receptor subfamily 5 group A member 2)
- NTN5 (netrin 5)
- PALS1 (protein associated with LIN7 1, MAGUK p55 family member)
- PCSK9 (proprotein convertase subtilisin/kexin type 9)
- PGBD1 (piggyBac transposable element derived 1)
- PRDM12 (PR/SET domain 12)
- RITA1 (RBPJ interacting and tubulin associated 1)
- ROGDI (rogdi atypical leucine zipper)
- RYK (receptor like tyrosine kinase)
- SIX1 (SIX homeobox 1)
- SIX4 (SIX homeobox 4)
- SPOCK1 (SPARC (osteonectin), cwcv and kazal like domains proteoglycan 1)
- TGFB2 (transforming growth factor beta 2)
- THOC2 (THO complex subunit 2)
- TRAK1 (trafficking kinesin protein 1)
- TRAK2 (trafficking kinesin protein 2)
- VXN (vexin)
- WDR62 (WD repeat domain 62)
- WNT2 (Wnt family member 2)
